Transcription factor: Rbfox2 (RNA binding protein, fox-1 homolog (C. elegans) 2) (part 2 of 3)
Species: Mus musculus
Database: TFLink, small- and large-scale evidence

Targets, continued:
Tapt1, Alkbh1, Luzp1, Spry1, Me3, Aldoa, Inka1, Elovl6, Nuak1, Hes1, Efna1, Tubgcp4, Mbnl1, Egln2, Stil, Tbc1d14, Men1, Zfp26, Lrrc1, Nudt16, Slc16a14, Hltf, Ssr3, Slc39a7, Nrf1,
Ccdc50, Mest, Rsph3b, Slc4a7, E2f7, Tgfbi, Tgfbr3l, Supt5, Phb1, 4930524J08Rik, Fxyd5, Wwp2, Cyfip1, Sdhaf3, 3110001I22Rik, Tlk1, Nif3l1, Xtbd1, Bag3, Ulk3, Ctdp1, Rit1, Zc3h13, Rorc, Cr2,
Wdr53, Selenof, Clec4g, Dus4l, Nat10, Fyco1, Laptm5, Riox2, Srsf11, Psmd6, Sec11a, Lfng, Snu13, Ppp6r1, Mycbp, Hells, Nsmce1, Gm26920, Cfl2, Tent5d, Xrn2, Ammecr1, Drg1, Cct5, Med15,
Clec2d, Mfn2, Adh5, Vma22, Csad, Syf2, Mief2, Kat14, Gm19684, Gtf3c6, Pdxdc1, Garem1, H2ac15, Cops6, Dnajc18, Notum, Sipa1l1, Dcaf11, Dpm1, Ski, Cpne3, Tcf4, Otud4, Zfp697, Mfsd11,
Rdh13, Cnep1r1, Cdc20b, Wdr24, Ehbp1l1, Pde1c, Tbx20, Ppil4, Utp3, Lrrc59, Wdr82, Creb3l1, Mfsd12, Mrpl15, Pcgf2, Ndufab1, Smad4, Ddb1, Dgat1, Rbm47, Ppia, Eny2, Tmem94, Lrrc14, Fv1,
Rnf17, Kcnh6, Crem, Eif4a3, Gm20518, Zbtb5, Six5, Vti1a, Pnkd, Meig1, Ttl, Terb1, Cct7, Hmgcl, Cbx2, Timm17b, Araf, Bbs9, Serpinb6a, Ttc4, Tmem126a, Myt1l, Golga2, Rpl23, Ndfip1,
Ssrp1, Dxo, Sar1b, Insr, Tead3, Ift172, Cisd3, Kantr, Prrx1, Rtl6, Rabif, Zmynd12, Gm20441, Ube2k, Zcchc4, Tnrc6b, Dhx36, Prr7, Kctd21, Mcoln1, Zfp9, Gab2, Cxxc4, Adgra3, Rhoc,
2810408A11Rik, Zc3h4, Akr7a5, Mrps9, Pfdn6, Mif, Als2, Commd9, Dpm3, Dna2, Ubac1, Kmt5a, Smpd4, Snrnp48, Ccin, Upb1, Tmod2, Dele1, D3Ertd751e, Nectin4, Atosa, Metrnl, Zfp414, Pax5, Tfam,
Fbxo22, Afg3l1, BC025920, Ahrr, Flywch1, Snapin, Rala, Nova2, Ndufa1, Mthfd1, Slc38a3, Gars1, Mcur1, Hoxb6, Kdm4a, Tbrg4, Snx4, Msx1, Inafm1, Gfer, Per1, Tmed4, Cfap410, Zfp68, Tnfaip8l1,
Zdhhc13, Eif5b, Ccdc60, Rae1, Mterf4, Abhd12, Mark1, Lpl, Aldh18a1, Trmt1l, Cacul1, Lmtk2, Nfkbie, Tpm4, Med6, Decr1, Dusp10, Xpo4, Nptxr, Rac1, Spint1, Capn5, Atf5, Tulp3, Lrrc4c,
Gfm2, Zbtb49, Slc16a9, Col4a1, Akt2, Wap, Adprm, Fpgs, Trappc2, Lrp10, Golph3, Mbtd1, Smim12, Rcbtb2, Card10, H2ac11, Atp6v0e, Zfp628, Aup1, Traf6, Ino80c, Rp9, Kctd18, Rptor, Rps21,
Pde6d, Rps9, Sgk3, Ccdc88c, Cyb561d2, Kpna6, Nav2, H2bc12, Psmd2, Ripply3, Elapor1, Cip2a, Abitram, Slc15a4, Spag9, Fer, Polr3d, Aar2, Pum2, Shc2, Rhbdd3, Copa, Axdnd1, Srpra, Ube3b,
Cdkn1c, Epo, Myo19, Opcml, Zfand1, Elavl1, Tmsb10, Nhlrc2, Cuedc2, Slit3, Pcmtd1, Rnf141, Gm21961, Slc25a12, Sanbr, Edem1, Rnf25, Sgpl1, Dlg3, Psma2, Ppp1r12b, Lysmd4, Foxn1, Cox18, Dnajb12,
Mgat2, Nab2, Ppp4r3b, Il1rapl2, Fastkd3, Dcaf15, Pde7b, Gnl1, Marf1, Hsp90ab1, Cstf3, Ctnna1, Ccer1, Zfyve28, Aacs, Prkag3, Rtf1, Rps4x, Spin4, Mettl18, Plscr3, Tlcd1, Csnk2a2, Tuba3a, Csnk1g3,
Tmed2, Arl8b, Kcnq2, Atad2b, Chchd1, Fkbp10, Arhgef10, Auts2, Rpl18, Plxnb1, Adam15, Accs, Tmem82, Atxn7, Traip, Vmp1, Sox12, Parp8, Sec11c, Ier3ip1, Ate1, Rap1gds1, Dtwd2, Rpn1, Ly6g6c,
Otud1, Myg1, Mrps31, Incenp, Nfia, Zfp787, Rwdd3, Vma21, Coq10b, Pacs1, Atp5f1b, Ehd3, Gk5, Nme4, Carinh, Grip2, Tfcp2, Snx1, Sbds, Hs6st1, Thnsl1, Gm49342, Cenps, Tmem38a, Anapc2,
Taf12, Tgs1, Pinlyp, A930002H24Rik, Nkapd1, Psmf1, Med12, Sin3b, Clic4, Rras, Adamts3, Il17d, Zfp523, Eci1, Tmem234, Upk3a, Zkscan6, Dph7, Usp33, Lrrc40, Kat5, Pisd, Elovl4, Prob1, St6galnac5,
Stx8, Moap1, Rbbp4, Kat8, Tsnaxip1, Zfp322a, Dennd2a, Cdipt, Gtpbp2, Cd55b, Eif2a, Zhx3, Rhobtb3, Cibar2, Ccnd3, Niban1, Tmbim6, Ndufv1, Fbxl18, Castor1, Lins1, Pdhb, Rlim, Eif2s1, Fli1,
Aldoc, Cd37, Rnft2, Cdc42se1, Thap2, Klf10, Bmal2, Nudt9, Vdac2, Taf6l, Larp4b, Eif3e, Insrr, Chmp7, Slc49a3, Ehd1, Ccnb2, Cntnap4, Ccnq, Bin3, Aida, Fbf1, Plekhd1, Nupr1, Hoxb4,
Mtcl1, Srebf2, Atp6v1f, Snrnp200, Itm2b, Nap1l1, Rpl34, Lss, Kif15, Ccdc32, Alg11, Traf5, Eme1, Tacc1, Lrrc46, Kcnn1, Rab36, Zfp446, Zfhx3, Prkrip1, Apc2, Spata3, Prr5, Zfp429, Dmrtb1,
Phka1, Arsg, Aaas, Mpv17, Chmp1b2, Dhfr, Pbp2, Fancd2, Wrap53, Atxn7l3b, Uap1l1, Tpi1, Atrx, Slc12a5, Prrg3, Rps27l, Nsmce3, Dolk, Sema6a, Pbk, Bdnf, Tra2b, Tcof1, Exoc3, Asl,
Trir, Gm20715, Shox2, Slc35a4, B4galt1, Nup188, Arhgef37, Dnajc14, Ndufs8, Stam, Prpf19, Trnt1, L2hgdh, Egr2, Nnat, Ldb1, Tm2d2, Jade1, Macroh2a1, Sf3b4, Zfp426, Mtmr6, Tnk1, Slc10a3, Siah1b,
2310061I04Rik, Gm527, Kif3a, Fars2, Dnaja1, Rnf187, Asic3, Bag4, Nfe2l3, Arrdc3, Smarcd1, Srp72, Rnpep, Snrpd3, Rpusd3, Rgp1, Cfap184, Fam227b, Eya4, Atxn7l3, Cep135, Gphr, Rida, Plaat5, Tceal6,
Creld2, Slc1a6, Prom2, Iqank1, Fasn, Cep164, Mier1, H2ac22, Il1rap, Ppp1r3f, Kdelr3, Pcsk5, Adamts1, Stk4, Ap2a2, Ywhae, Gpc1, Csnk2b, Cenpa, Klhl10, Gdi2, Zfp696, Ubfd1, Grk6, Zfp36,
Lhx9, Tprkb, Krt33a, Pax1, Decr2, Mbd6, Col19a1, Alkal1, Kit, Nfat5, Lrrc8a, Kcnq3, Npepps, Xrcc4, Faap100, Gmppa, Sntg1, Vmn1r4, Ddx50, Atpsckmt, Nop56, Crabp1, Drd2, Pmepa1, Zfp287,
Gsto2, H2ac18, Ulk2, Zdhhc8, C1qbp, Slc39a9, Lrrk2, Tmem209, Cfap221, Mtmr4, Ccdc30, Pa2g4, Pex10, Serf2, Zfp53, Cpsf6, Thap1, Prdx5, Ecpas, Ddx23, Eapp, Plxna3, Pomk, Zbtb35, C2cd2,
Fntb, Rcn3, Bcl9l, Flt1, Tnni1, Uck1, Plekhg2, Cab39l, 4930503L19Rik, Eeig1, Tubd1, Evl, Bdp1, Nkd2, Pold1, Naa15, H1f2, Ccdc61, N4bp2l2, Mixl1, Capzb, Uqcr10, Ptgs1, Plcb1, Il1r1,
Atpaf2, H1f4, Hscb, Adamtsl5, Ccnb1, Plau, Ing2, Mrpl14, Ppp1r11, Snx6, Tspyl2, Gtpbp10, Mboat1, Jak1, Zbtb9, Wnt6, Dad1, Zdhhc21, Dynlt1, Gga2, Ube2g1, Selenos, Prkar1b, Alg1, Dll4,
Aip, Zfp40, Gpr155, Apex1, Phactr3, Sfr1, Duxf4, Clcf1, Gaa, Gm10644, Atad1, Atg13, Ccp110, Adhfe1, Ndufaf1, Rela, Exosc9, Kalrn, Hyls1, Slc9d1, Mpi, Actr8, Nop14, Bnip3, Usp21,
Sdc2, Itpkc, Irgq, Bcl11b, Rarb, Usp2, Calr, Fam184a, Atrip, Pgam5, Pradc1, Tmem86a, Lifr, Caprin1, Ginm1, Plekha6, Gnb1, Lag3, Gpat3, St13, Cox7b, Ankhd1, Cimip5, Ankle1, Sclt1,
Lhx6, Zxdc, Pxdc1, Ubox5, Spryd3, Hspa8, Lipa, Ift88, Pak4, Prag1, Mrpl18, Id3, 9430015G10Rik, Atrnl1, Acd, Htr3b, Emc1, Tnfrsf1b, Rabac1, Tekt2, Zng1, Ago2, Fam174c, Atp10d, Tmem161a,
Tmtc1, Sirt7, Itgbl1, Lama5, Sirt1, Myef2, Slx9, Tubb6, Ccdc51, Gm20521, Nt5el, Lima1, Tmem161b, Zfp597, Crebrf, Nln, Pink1, Tiprl, Kctd7, Rpl10, Nmb, Wdr95, Hmces, Sema3a, Tox4,
Atp1b1, Msrb1, Sfxn5, Banf1, Mre11a, Speg, Cant1, Rbm17, Gmeb1, Gls2, Hmox2, Atp5pd, Slc9a3, Dlst, Fam90a1b, Fhip2a, Itprid2, Inpp5f, Ost4, Irs2, Aadat, Kin, Sympk, Pde4d, Copz1,
Iqgap3, Pfn1, Eef1b2, Lipt2, Far2, Spag1, Ubxn10, Pbdc1, Gys1, Tmsb4x, Pcyox1, Slc35h1, Phax, Polr3g, Fam228a, Rps8, 1110004F10Rik, Cabp1, Dcps, Wfdc10, Lin7b, Smarca1, Pygm, Nectin1, Cst3,
Tmem170b, Aurka, Atp8b2, Sirt3, Cldn34c1, Ablim1, Tmem106a, Ero1a, Col5a3, Dhrs13, Flot2, Zfp217, Errfi1, Gipc2, Zfp30, Actg1, Ss18l2, Dhrs1, Fndc4, Klhl25, Sptlc2, Gna15, Vps28, Slc37a4, Nudt6,
Ubr4, Tiparp, Mettl22, Dgka, Tgds, Zmynd19, Ghr, Clk1, Cd99l2, Cend1, Tbc1d30, Trp53inp1, Slc15a1, Itfg2, Hlf, Imp4, Icmt, Misp, Hras, Chd3, Myo3a, Sacm1l, Herc3, Uxs1, Pkn2,
Plgrkt, Ccdc83, Trmt13, Scamp3, Qrsl1, Cdca7, Pcmtd2, Iqce, Mgat4b, Dexi, Ube4a, Usp39, Golga5, Irf8, Gmip, Tmem14c, Cited1, Dut, Zfp280b, Ftl1, Cog3, Slc44a1, Usp8, Ssbp3, Wwc2,
Ppat, Clptm1, Vps26a, Dhx30, Ube2e2, Mgp, Tfcp2l1, Akap10, Zscan21, Ddx42, Mrpl13, Ccdc77, Metap2, Ilf3, Gm20431, Psmb8, Mapt, Pdk4, Lyzl4, Rnf146, Gtf3c3, Agk, Uchl3, Dcp1a, Tmx3,
Ephx2, Gabpa, Efemp2, Sack1e, Coq8b, Pacs2, Zbtb18, Hexa, Rfc5, Ankdd1b, Dock1, Acbd5, Cacnb3, Pnn, Tmem218, Ddx56, Srfbp1, Mtch1, Hnf1b, Zfp148, Fancg, Usp38, Ggps1, Fuz, Bcl7a,
Spr, Slc12a4, Ripor1, Dmwd, Zgrf1, Ppp1cc, Zfp692, Zfp397, Raver1, Rbm25, Atic, Fcsk, Coasy, Tbc1d17, Rundc3a, Recql5, Ttpal, Rbm26, Tango2, Bhlhe41, Bax, Tsen34, Islr2, Ccdc107, Lratd1,
Zscan12, Wnk4, Lasp1, Tmed10, Mink1, Slc25a27, Mapkapk5, Leo1, Odf2l, Grin2d, Mdp1, Clasrp, Ociad1, Ttc5, Nup153, Mlh3, Creld1, Myo6, G2e3, Mrpl9, Blvrb, Psmd14, Dhrs7, Rraga, Galr3,
Gpr4, Pank1, Gosr1, Rhbdf2, Gtf2i, Nfatc3, Nelfe, Rpl23a, Ccnk, Hexim2, Zfp354c, Trmt11, Hdhd5, Tnfaip2, Micu1, Thoc2l, Rasa3, Ephb6, Cspp1, Lyset, Tnnt1, Ccnh, Scara3, Has3, D8Ertd738e,
Txndc17, Rbm7, Sohlh2, Kank3, H2aj, L3mbtl2, Prdm11, H2bc18, Tprg1l, Ptpn20, Tnpo2, Slc19a2, Slc35g1, Glis3, Ids, Eif3h, Mzf1, Spty2d1, Msto1, Ptpn23, Cep192, Arid4b, Fam133b, Arhgap31, Mettl24,
Slu7, Dennd5a, Adgrl1, Rpap2, Ppp2cb, Fam135b, Bbof1, Mapk8ip3, Gpatch2l, Copb2, Prdx1, Mrrf, Hps3, Adk, Slpi, Plekhh3, Vopp1, Spata2l, Abcc10, Zc2hc1a, Psmc3, Mettl14, Camk2d, Skap2, Osbpl11,
Rhot1, Piwil1, Ap1s1, Ubqln2, Rab4b, Stk10, Hoxa3, Sh2d5, Cln5, Crip1, Hycc2, Ccdc66, Myl4, Eaf2, Zfp35, Usp1, Zfp959, Snap23, Atf7, Ralgapa2, Rnf130, Gpcpd1, Gng5, Sh2b1, Zbtb32,
Tmem177, Pex16, Patl1, Bak1, Zfp507, Hoxd12, Kbtbd2, Huwe1, Qdpr, Capn1, Zfp800, Cdc26, Mrps11, Tmem120a, Pih1d2, Coxfa4l3, Ehmt1, Rabgap1, Fos, Luc7l, Nelfb, Srsf10, Ggnbp1, Pggt1b, Cdadc1,
Ska3, Nsdhl, Syt3, Pomt1, Atg5, Tasor, Rad51ap1, Zfp105, Rab34, Atf6b, Nek2, Gucd1, Tstd3, Stkld1, Rrbp1, Metap1, Fbxo5, Flii, Slc12a8, Arid3a, Mmp28, Gabarap, Mylk, Fstl3, Nxt2,
Pi16, Frs2, Fam110c, Phf3, Zswim6, Mrpl27, Fcho2, Hars1, Stxbp5, Kntc1, Mxd1, Cyb5a, Rbm4b, Maged1, Trip10, Rnf103, Trim25, Zfp277, Bhlhe40, H2ac7, Ap2a1, Sumo3, Pacsin2, Cfap52, Prxl2a,
Zfp532, Lsm2, Prrt4, Ccdc150, Sec61b, Slc52a2, Rhox13, Lrr1, Psap, Mettl21a, Prss48, Farp2, Eif3g, Tbx4, Parp4, Sipa1, Sae1, Cstb, Erp44, Snupn, Rcor2, Eif4a2, Pwwp2a, Nme6, Zfp423,
Zfand4, Nkx3-1, Optc, Thrap3, Rwdd4a, Poll, Cnn2, Rgs14, Kctd19, Mpv17l2, Supt16, Septin9, Lrp1b, Jpt2, Nsd2, Elp4, Hnrnpl, Supt6, Krtcap2, Ube2l3, Slc22a15, Cutal, Epha2, Prm2, Lamtor4,
Sgsm2, Samm50, Tsr1, Fnip1, Rpl10a, Card19, Sntb1, Psmb6, Tamalin, 5730522E02Rik, Prepl, Rpl19, Trrap, Ncoa4, Prdx3, Idnk, Pex11g, Dram1, Pnck, Nans, Ndufb4, Mtf1, Tmem123, Miip, Scarb1,
Pabir2, Fdxacb1, Hsd3b7, Kifc5b, Nfyc, Dhodh, Znhit6, Fto, Pdia3, Cbarp, Apmap, Bcar3, Syt11, Traf7, Sf3b3, Wipi1, Zswim3, Rbp7, Tab2, Pla2g12a, Lcmt1, Pdp1, Tmem216, Echs1, Mphosph9,
Tubb5, Hsp90aa1, Dusp4, Rictor, St3gal4, Nfix, Smarce1, Ddrgk1, Nbn, Nae1, Ppp3ca, Thap7, Septin2, Vac14, Pin1, Mad2l1bp, Iah1, Ipo4, Nfx1, Tubgcp6, Cd320, Hmmr, Urb2, Appl1, Rbm27,
Ddx47, Abhd17a, Nup133, Coq2, Ppp1r9a, Snrpa, Rbm34, Vps13c, Ankrd37, Atp6v1c1, Cpne1, Ksr1, Hif1an, Ubl7, Spire2, Tcirg1, Trank1, Tuba8, Svop, Tspan4, Rxrg, Cnnm4, Anapc16, Brat1, Baz1b,
Supt3, Alox12b, Anxa3, Cep63, Med17, Smim7, Ndufa5, Pcyt1a, Exosc8, Fzd2, Stk24, B230307C23Rik, Hsph1, Pias2, Tbl1xr1, Gjb6, Unc5cl, Erp29, Eef1d, Slc25a3, Tsc22d4, Eif4enif1, Bbc3, Lzts3, Mageb3,
Zbtb17, Akt3, Cnnm2, Cog4, Lamc2, Lmo3, Taf11, Hspd1, Impdh1, Anks6, Sycp2l, Zfp777, Tmcc2, Gpi1, Cdc50a, Tesk1, Trim28, Cltc, Tatdn1, Cep152, Med24, Ppip5k2, Foxr1, Mef2d, Sh2b3,
Grem1, Fadd, Adamts4, Noc3l, Smg9, Gale, Lrrc10, Hipk2, Derpc, Calcoco2, Gtf2e1, Birc6, Rhno1, Xab2, Trmt61a, Ctbp1, Nphs2, Ptpn6, Tvp23b, Acaa1a, Cul4b, Efna3, Acadsb, Cbx6, Dhx15,
Fbxo8, Spg7, Fem1c, Zfp512b, Rps18, Tagln2, Tcim, Slc25a36, Pdss2, Cpsf1, Ube2w, Htr6, Vamp5, Tbpl1, Srsf3, Taf3, Ccdc124, Ctbp2, Rsrc1, Cdx1, Invs, Thop1, Dazap1, Ostm1, Tmem14a,
Tceanc, Dctn5, Nsun6, Haus2, Syt5, Slc2a6, Gtpbp6, Zfp551, Nars1, Aars2, Gm13275, Akap13, Mansc1, Pnpla8, Tjap1, Btg2, Il4ra, Dcun1d3, Nfil3, Rgl2, Noto, Ercc5, Uqcrc1, Gtf2a1, Ahsa1,
Aldh3b1, Dnajc6, Il17rc, Atf7ip, Fdxr, Aste1, Myorg, Carhsp1, Dzip1, Cdh3, Ssb, Mettl4, Mpv17l, Coa6, Poli, Coa3, Spsb2, Slc25a5, Tmed1, Rxrb, Armc9, Med25, Rbm19, Zfp512, Tlr5,
Ampd2, Pkib, Haus4, Lrrc75a, Tm2d1, Ccdc163, Idh1, Ccdc59, Rsl24d1, Tmem70, Smc2, Gtf3c4, Tmem167, Ppil2, Fstl5, Dbp, Hip1, Atp5f1c, Mdc1, Supt20, Mon2, Plekhb2, Zeb2, Polr1h, Scn5a,
Cul1, Gstm5, Dhx33, Stt3a, Ypel5, Cfap251, Sgf29, Zdhhc6, Msantd3, Dnaja3, Tuft1, Mul1, Lamb2, Aifm3, A330017A19Rik, Flnb, Fam43a, Bmpr2, Gramd1a, Pitpnm1, Rdh5, Atr, Rab29, Ctdspl2, Cmya5,
Rfxank, Cemip, Plag1, Ppcs, Unc50, Ccdc28a, Map3k10, Ptpn14, Cdc37l1, Cdv3, Klhl31, Polr2a, Atg4b, Prrc2a, Tmem263, Rnf207, Exosc2, Mapk1ip1, Ankrd13d, E2f4, Birc2, Prkca, Ndrg1, Zc3h3, Cenpi,
Hcfc1r1, Ankle2, Fgf12, Mapk4, Epm2aip1, Dhdds, Srsf6, Ilrun, Gprin3, Coq4, Pdcd6, Ctsa, Nagpa, Pcyt2, Ofd1, Brpf1, Sfmbt1, Elmod2, Gtf2b, Tzmp1, Rfx4, Dynll1, Tmem88, Akap17b, Hpcal4,
Cdkn1b, Bola1, Grb2, Larp1, Bmp6, Serpinb6c, Hjurp, Gapdh, Iars1, Nfu1, Sirpa, Zfp207, Cnn3, Mapk1ip1l, Mtmr11, Nexn, Mxra8, Scp2, Trmt2b, Kctd3, St6galnac4, Ap3s1, Abhd8, Rplp1, Wdr46,
Pnpla7, Uba7, Aire, Hsdl2, Fzd8, Unkl, Rpl12, Btbd19, Pde4a, Marchf6, Plaat1, Arrb1, Pcbd2, Fra10ac1, Tdrd6, Hus1, Dhtkd1, Ints1, Gtf2ird1, Tma16, Glis1, 1700056E22Rik, Cuta, Nup62cl, Tfb1m,
Tshz2, Nras, Uba52, F8, Adamts9, Chad, Naa30, Ckap5, Rmnd5a, Igsf3, Slco2a1, Chsy1, Tbc1d5, Glud1, Kctd15, Rbm18, Ppp1ca, Taok1, Zfp354b, Sh3rf1, Faf2, Ccdc25, Washc4, Shb, Ap2m1,
Sgtb, Aimp2, Sesn2, Tigd5, Afg1l, Eva1b, Ercc4, Tbr1, Dynll2, Serf1, Rab18, Dop1b, Tns1, Nabp2, H1f5, Oxa1l, Arhgef1, Septin10, Tmem132c, Dlg1, Dus1l, Xrcc1, Acot9, Katnal1, Cd300a,
Casp6, D930048N14Rik, Gm5447, Bok, Pet100, Ap1g2, Wdr38, Bin2, Eps15, Ptpn4, Gm43738, Dvl2, Gorasp2, Tram1, Limk1, Slc25a19, Plagl1, Iqcc, Alg6, Qsox1, Aco2, Prmt5, Cbfa2t2, Tmem208, Brd1,
Ppil6, Rd3, Crot, Zfp825, Ifitm7, Msh6, Hnrnpu, Emx2, Lrrc61, Fam20c, Mocs2, Prpf38b, Braf, Prpf40a, Pacrgl, Hyal1, Khdrbs2, B3galt4, Zfp932, Snrpc, Rnf113a1, Bicd2, Slc38a10, Bambi, Cyp26c1,
Armc1, Ccdc174, Atl2, Cks2, Grm3, Eif2b2, Stk38l, Cartpt, Exoc5, Mdm4, Fbxw5, Gba2, Mypop, Zfp672, Tmem164, C1d, Pnrc1, Lrriq1, Gm10447, Ppm1g, Bicdl1, Tex11, Med7, Trp53bp1, Ncbp2as2,
9530068E07Rik, Vim, Pdcl3, Prrg4, Rab26, Mrps14, Nfe2l1, Adgrv1, Tspan9, Fbxl6, Sdhc, Sgk2, Praf2, Dtx3, Dgcr8, Sp1, Zfp560, Fancc, Col12a1, Rab21, Ubl4a, Mov10, Naa10, A930004D18Rik, Ddx46,
Dtd2, Tbk1, Dohh, Vldlr, Piga, Ccnt2, Wwp1, Abcd1, Pex11a, Ino80d, Cchcr1, Myl6b, Esco1, Fam204a, Snrnp25, Fkbp3, Snx5, Asph, Mat2b, Ssc4d, Plin5, Med16, Larp1b, Npffr2, Cul7,
Fam110a, Ubr2, Brip1, Ntmt1, Stbd1, Serbp1, Phactr4, Hddc2, Abca4, Tsfm, Zfp687, Copg1, Rab11fip1, Cavin1, Gadd45a, Zfp184, Eci2, Prss36, Ube2j1, Zfp189, Zfp619, Diablo, Ufl1, Stradb, Vezf1,
Slc35f5, Cenpw, Zfp850, Kat6a, Grina, Snx27, Ipo13, Dcaf1, Nrip1, Zfp119a, Khdrbs1, Polm, Rpgrip1l, Mau2, Tmem33, Atp6v0b, Oip5, Ndufs5, Timmdc1, Oga, Krt72, Spdye4b, Ormdl2, Bag5, Exosc3,
Ercc1, Sdf4, Kif24, Zfp867, Chrnb2, Atf3, Hectd3, Rnf19b, Dlgap1, Mfap3, Lzts1, St8sia6, Pskh1, Ube2j2, Disp1, Mgat4a, Pom121, Lsm14b, Vasn, Slc9a1, Col6a5, Sec22a, Ash1l, Pacsin1, Rbpjl,
Mettl16, Mpz, Polr2m, Pcbp1, Eif2b3, Mrto4, Cldn23, Klf7, Mnmip1, Phf12, Proser3, Zfp69, Tor1aip1, Irak3, Cep250, Srebf1, Syk, Meis2, Cdh15, Spata20, Radil, Zfp516, Mbd4, Adam17, P2rx6,
Zfp146, Bad, Ttc27, Cbln2, Srpk1, Smim30, Ccdc106, Zmiz2, Zfyve26, Rilpl2, Ydjc, Cfap61, Mrpl46, Apbb2, Pigl, Sra1, Olfml3, Cep97, Hist1h2ap, Parp9, Cdc37, Mff, Mtr, Irx6, Sgo2,
Dph5, Rpa3, Fads2, Efr3a, Polr1b, Hoxc9, Cbx7, Slc22a4, Pigc, Tbc1d10a, Ank2, Sdhaf4, Synpo2, Ppp4c, Cdk13, Wdr77, Slc29a3, Nup37, Cped1, Zfp518a, Tnip1, Rgs6, Nrg4, Rbm22, Acad9,
Ing5, Rcor3, Eif4g1, Pbrm1, Mtap, Mrpl28, Ap1m1, Btg1, Ldah, Nsmf, Mertk, Efcab6, Ebp, Ppp1r13l, Dmtf1, Snurf, Acp2, Rpp30, Slc38a11, Stk38, Prcd, Hoxc4, Cdr2l, Aldh7a1, Sigmar1,
Chst9, Zfp652, Ddx55, Iqch, Eea1, Lrwd1, Xrcc3, Klf9, Zscan20, Scnn1g, Dbil5, Mettl5, Usp15, Dld, Mical1, Vps35l, Fam91a1, Mnt, Nob1, Dlgap4, Neu3, Ttc41, 2610021A01Rik, Camk1, Yrdc,
Eif3j1, Cdnf, Marchf10, Sugt1, Edar, Arl8a, Ptpa, Ptcd2, Gpr63, Rbp4, Tuba4a, Degs1, Flrt3, Ppp1r8, Dcp2, Ppm1k, Sec62, Barx2, Brd7, Rbbp5, Lca5l, Tnfaip1, Tmem41a, Ly6d, Vapa,
Lig4, Tgm1, Mlph, Dusp18, BC034090, Rabl2, Adck5, Rps6kb2, Selenom, Lmbrd2, Cd2bp2, Siral2, Ssx2ip, Mtarc2, Homez, Oxsm, Bud31, Eif2ak1, Gldn, Nop16, Malsu1, Wrn, St8sia2, Prpf40b, Gm5464,
Ubap2l, Slc37a3, Tfrc, Ywhag, Lhx1, Rgs11, Hemk2, Dhx58, Grcc10, Sertad4, Rbm12b2, Washc1, Slc25a16, Doc2g, Ccdc17, Tmem268, Kcnd1, Map3k2, Nos1, Carmil1, Kif11, Sltm, Dnm1, Rhobtb1, Rrp1b,
Pcnp, Bank1, Diaph1, Ppp1r10, Ccdc171, Rprd2, Urm1, Trappc12, Naxe, Cnksr1, Fam168a, Iffo1, Ctsd, Msh5, Mtmr12, Itpa, Prpf4b, Gm21985, Arpc5l, Ccdc62, H1f1, Ptbp3, Ap1s2, Gm10135, Tes,
Bcl2l11, Hsd17b4, Ccer2, Idh3g, Psen2, Tor4a, Cdk12, Tigar, Rab3gap1, Fpgt, Cnpy4, Rps6ka6, Gm29609, Cacna1a, Akirin1, Syngr1, H13, Dzank1, Aptx, Ppp1r3e, Ndufa3, Rapgef3, Vcf1, Ankrd28, Rgs17,
Agtpbp1, Gabbr1, Mrpl16, Nckipsd, Snrpb, Bach1, Nsl1, Dbf4, Timm50, Pcgf3, Arhgap12, Ppp1r9b, Asnsd1, Dab2, Atg2b, Smg8, Thoc2, Ppox, Ahsa2, Purg, Cenpu, Bcl10, Alg13, Rpl14, Gpn2,
Mad2l2, Tmpo, Mrpl19, Cacfd1, Cryl1, B4galt6, Zfp119b, Mgarp, B3gnt7, Smurf2, Mrpl40, Ambra1, 4930523C07Rik, Psma4, Nedd4, Aktip, Ube2v1, Bckdk, Vrk2, Slc39a10, Osbp, Hnrnpr, Hmg20a, Eef1akmt4, Morc2a,
Vwa3b, Mrps10, Emc4, Tmem255a, Lrpprc, Cdpf1, Utp18, Plekha2, Gm43552, Mrap2, Nr3c2, Tmed5, Ccdc92b, Arf4, Lbr, Pts, Mboat7, Pdxk, Rps16, Chuk, Evc2, Dhcr7, Asb7, Prr11, Pabpc2,
Ptrh2, Vdr, Psmd1, Tro, Pdzd8, Uba5, Pttg1ip, Elac2, Tssk6, Ripk1, Hdac10, Nrp2, Ext1, Dcaf5, Fhl4, Fas, Cd82, Ppp1r7, Rmdn1, Plekhj1, Pld3, Casp2, Pgm3, Greb1l, Procr,
Btf3, Apbb3, Pcdh10, Slc39a13, Smu1, Gata3os, Lamtor5, Cpsf7, Sgta, Dnajc8, Terb2, Serpini1, Gpr139, Tpm1, B4galnt4, Cish, Tlcd2, Cdyl, Abl2, Anln, Sel1l, Pym1, Bcorl1, Yars2, Gk,
Isl2, Atp5pb, Emp2, Top2a, Sox21, Akap8l, Wdr90, Smc1a, Daam2, Slc11a2, Isca2, Crebl2, Zbed4, Fbxo33, Ifitm10, Mtrex, Snx2, Adam33, Adam9, Fbxo30, Fam3c, Gm28042, Rogdi, Hadhb, Cavin3,
Erlec1, Gadd45b, Trim32, Ccdc24, Bloc1s2, Mettl6, Naa60, Slc25a54, Anapc1, Btbd7, Serpinf1, Nipbl, Nphp4, Nemf, Oxsr1, Ddx17, Cisd2, Ndor1, Larp7, Pard6a, Mrps17, Cdc27, Gins4, Osbpl1a, Nudt19,
Fh1, Gtf2a2, Enpp4, Alkbh5, Itga8, Gas1, Adnp, Shld2, Osbp2, Ecm1, Surf1, Taf13, Mmp24, Dynlrb1, Josd1, S100a6, Rhod, Hebp1, Sox6, Lage3, Mrpl51, Samd1, Zfp276, Hand2, Gps2,
Elp3, Ttc9c, Nat9, Shisal2b, Eefsec, Id4, Vav3, Adamts15, Gpbp1, Syn1, Klf2, Acad10, Bcan, Vps29, Hmgcll1, Rap1gap, Caml, Ranbp3, Fam151b, Nmrk2, Tbc1d20, Stard6, Wiz, Slc25a17, Park7,
Wdpcp, Srp14, Yy2, Smim8, Rpl36a, Mapk1, Strap, Dusp1, Chst7, Mcam, Tbc1d19, Rps15a, Echdc2, Nxpe3, Zfx, Phldb2, Ighmbp2, P4ha1, Tmem163, Cep131, Mafg, Igf2bp1, Leprot, Gmps, Coa8,
Lyrm2, Gpx3, Atm, Kansl1, Bin1, Sod2, Uckl1, Brf2, Desi2, Cul5, Ttc19, Gxylt1, Ebf1, Kcnc2, Gpatch3, Nfkbid, Hnrnpf, Tmem167b, Cd109, Fbxo36, Efhd1, Taok3, Ttk, Tmem9, Nosip,
Zfp142, Gfus, Rchy1, Cep162, Ehhadh, Psat1, Rras2, Gsap, P3h3, Inpp5d, Cyb5r1, Tyw3, Efl1, Zfp707, Polr2g, S100a11, Hoxb7, Gm28308, Denr, Meis3, Trim3, Cpped1, Pbxip1, Dhps, Dpy19l4,
Etfdh, Hdac7, Rsph14, Gin1, Tgfbrap1, Enkd1, Dok4, Slx4, Trpm6, Mtf2, Wnt5b, Rabggtb, Pias3, Fstl1, Rp2, Tmc4, Igf1, Socs3, Dok3, Tomm20, Txndc9, Cmtm6, Psmd4, Ssr4, Irx1,
Smarcal1, Vwa5b2, Adam32, Cwc27, Bicd1, Them4, Ddr1, Mien1, Pabir1, Cxcl16, Rps6ka5, Drc5, Irx2, Gpn1, Ccdc191, Mkks, Cc2d1b, Pik3cb, Zfp747, Vps13d, Rhobtb2, Zfp827, Zfp691, Dlx4, Fam222b,
Rgs9, Ube2f, Coro1b, Gper1, Vkorc1l1, Trim23, Ndufa12, Zfp169, Scly, Creb1, Cyb561a3, Ywhaz, Ints13, Gstp1, Kif1b, Zfp37, Baz2b, Pea15a, Spag6, Susd6, Tmem184a, Mms19, Rpl21, Micos10, Tsnax,
Coprs, Atp8b5, Crocc, Ranbp2, Dhx38, Dpy19l3, Stom, Hyou1, Ralgapb, Sem1, Tcta, Rapsn, Vegfb, Egln1, Gprasp2, Drosha, Arap1, Nip7, Mllt11, Cdk16, Ephx1, Rad23b, Lrrc24, Cd55, Dhx37,
Slc40a1, Morc3, Sdf2l1, Zfp438, Bcs1l, Cisd1, Wbp1, Acad12, Pygo1, Hdhd2, Dnph1, Crbn, Gipc1, Ylpm1, Rsu1, Aarsd1, Ubxn7, Ncaph2, Dnlz, Fgf11, Galnt7, Fbxw7, Rab10, Sdha, Gm16253,
Cdk2, Brix1, Grpel1, Gcn1, Lias, Ptk2, Ap2b1, Stxbp4, Meak7, Pdss1, Pgghg, Hcrtr1, Anp32e, Phkg2, Mtrr, Slc25a51, Efhd2, Ccne2, Golga1, Arrdc4, Adprh, Hspbap1, Exo5, Kansl3, Rft1,
Ppp3cc, Msn, Ctsl, Nsf, Ucn, Pgm5, Septin4, Rnaseh1, Pcif1, Prkra, Corin, Arhgap24, Crcp, Duox2, Erbb3, Xrcc6, Lsg1, Avl9, Myrf, Mgme1, Ttc39b, Fbxo46, Marchf3, 4933428G20Rik, Ruvbl2,
Rpl17, Wasl, Hprt1, Pck2, Rpl18a, Rspry1, Col14a1, Nf1, Inpp4a, Aimp1, Pls1, Zfp407, Efnb1, Acvrl1, Hoxa4, Coil, Sox9, Cyrib, Nr1d1, Tpt1, Fam120a, Gm5617, Erc1, Fbxl13, Rhbdd2,
Syne4, Dis3, Gins3, Bpi, Ralb, Chd8, Susd4, Smc6, Skp2, Gpalpp1, Scd1, Wdr93, Phf21b, Psmb2, Frat2, Abcg2, Sdhaf2, Tmem256, Agbl2, Arhgap26, Zfp267, Uap1, Cav1, Fsip2, Adipor1,
Socs5, Txndc12, Rnf216, Atg10, Knstrn, Ddx1, Rec114, Pabpc4, Mrm1, Zfp84, Scamp4, Msrb2, Eif4g2, Tomm70a, Gm5113, Elk4, Pnp, Actr2, Tigd2, Krit1, Gm10762, Umps, Nmbr, Herpud1, Mrps35,
Mus81, Gja4, Zfp46, Tsc22d3, Henmt1, Lrif1, Ramacl, Frmd8, Tmem185b, Usp28, Cbx5, Dtymk, Itch, Cwf19l2, Cntn5, Ttc17, Nsg2, Smarcc2, Wdr5, Psph, Esam, Tsc1, Pwp2, Rab5b, Samd4,
Nub1, Cfap126, Exosc4, Ulk4, Pus1, Snrpg, Zfp568, Ndrg4, Pdcd10, Gcat, Prr18, Zfp511, Tnfsf9, Ctr9, Orc2, Fam135a, Inpp5k, Itga1, Unc5a, Hirip3, Snx32, Prpf38a, Rnf6, 4930507D05Rik, Dhrs4,
Fgf13, Zdhhc7, Phf14, Nol10, Pkn3, Lrrc8c, Stxbp6, Tle6, Cryz, Plin4, Ypel2, Arl14ep, Xpr1, S100a10, Rasal3, Abcb9, Sqle, Stambpl1, Yipf6, Mt3, Arhgef25, Cpq, Tdp2, Tctn1, Ace,
Fam162a, H2bc22, Wdr4, Wdr3, Rbm3, Ctdsp2, Prkd3, Paf1, Fam241b, Traf1, Manba, Stx18, Cnpy1, Fgfrl1, Kifbp, Srp19, Atg16l1, Slc25a23, Nsd3, Czib, Desi1, Limd1, Itm2c, Prr5l, Ehd2,
Nudt5, Tcf7, Cdk1, Clmp, Prkdc, Vti1b, Trmu, Ganab, Cox20, Fancf, Spryd4, S100a1, Hmgn1, Vwce, Mcm7, Elof1, Eif3k, Ngly1, Uqcrfs1, Gpsm1, Bik, Adipor2, Suz12, Polh, Lman2l,
Dpp8, Fndc3c1, Gria4, Rtkn, Neurl2, Nsun4, Leprotl1, Rnf2, Myo5a, Atp1b2, Met, Hint2, Cyb561, Ppp4r3a, Mindy4, Zfp593, Kdm6b, Asxl1, Setd1b, Arid4a, Fkbpl, Gzf1, Taf5, Nr6a1, Rcan3,
Tmem53, Csnk1a1, Cdk18, Ltk, Dpm2, Septin11, Sf3b6, Zfp467, Polr2i, Gle1, Diaph2, Jam3, Ankrd16, Fry, Pcca, Dscc1, Rhog, Gadd45g, Abhd16a, Lactb2, Ccdc200, Tle2, Retsat, Gbe1, Hinfp,
Zkscan5, Pbld1, Ppwd1, Gm20661, Rtn3, Cct3, Zfp704, Alg2, Dnajb2, B9d2, Scoc, Rufy4, Mpdz, Gemin2, Rnf168, Spryd7, Zfp846, Supt7l, Acox1, Mrpl42, Smpd1, Tmem138, Dclk1, Prpf39, Crip2,
Slc25a10, Plod1, Rcsd1, Aunip, Lysmd3, Etv6, Aatf, Mogs, Fam53a, Zfp24, Pvr, Trim59, Sf3b1, Adm2, Lgmn, Ercc3, Mindy1, Arhgef19, Bloc1s4, Zkscan14, Rpl5, Gm28539, Slc31a1, Pitpnc1, Tmem135,
Ckap4, Ttyh2, Mrfap1, Txndc11, Nfkbib, Zfp526, Plaur, Mpp2, Agpat5, Slc26a2, Ehmt2, Rpp38, Mrpl17, Rnf115, Kctd17, Strip1, Zpbp2, Cryzl2, Ap2s1, Tal1, Cdkal1, Pphln1, Prelid1, Heatr5a, Pofut2,
Eln, Acad11, Snapc4, Glod4, Ccdc43, G6pc3, Tada3, Senp6, Srsf1, Ribc1, Inca1, Gatad2a, Rom1, Myd88, Mtbp, Ggt7, Tacr3, Galnt16, Zc3h12d, Gyg1, Maskbp3, Ptma, Cryzl1, Coq7, Snrnp27,
Rpl28, Kyat3, Ensa, Nr4a1, Rhob, Megf8, Dcun1d5, Fnbp4, Dgkz, Nedd9, Foxb2, Tmem40, Pgrmc2, Tnfrsf9, Acad8, Gid4, Tas1r1, Clspn, Ppm1b, Dbnl, Abhd10, Nptn, Gdf15, Dym, Pomt2,
Pth1r, Ift56, Hp1bp3, Chac1, Smg5, Ssmem1, Kdm5a, Nxt1, Dcakd, Dtx2, Rubcn, Magohb, Atp4a, Zfand3, Hand1, Pik3r4, Cdh18, Ercc6l2, Mcidas, Ogfod1, Pmvk, Ctc1, Spag5, Ado, Zfp36l1,
Pgf, Trh, Dock4, Ralgds, Sh3bp5, Rnft1, Tm9sf1, Zfp13, Abca7, Oxnad1, Selenok, Camk2g, Fgd6, Zbtb45, Cdkn3, Atp11b, Fbxo9, Fxr2, Ska2, B4galt7, Nemp2, Lpcat1, Ahcyl1, Usp31, Stard5,
Atp1b3, Emc6, Vps26c, Phlda2, Tardbp, Zc3h11a, Sec14l1, Mitd1, Suv39h2, Cdc6, AA474408, Arhgef28, Lamtor3, Zfp248, Uqcc4, Nusap1, Kri1, Dimt1, Stk35, Vamp3, Nme1, Doc2a, H2ac13, Slc75a1, Ptgfrn,
Slc1a5, Snx13, Mrpl32, Csgalnact2, Mcm8, Vps25, Rps2, Bckdha, Bcl2l13, Rab2b, Tfip11, Yme1l1, Ints6l, Myh11, Rab7, Smad6, Plec, Hdac5, Gpaa1, Ubqln4, Klhl2, Ndufaf5, Zfp791, Galc, Sike1
